Factor: KMT2B (lysine methyltransferase 2B)
Species: Homo sapiens
Database: ChIP-Atlas target genes
Method: ChIP-seq peaks within 1 kb of the transcription start site, averaged over public experiments; at most 1,000 genes are listed

Genes ranked by mean peak score (1000):
TRIB3 DENND2D SLC35E2B DENND4B SKIL UHRF2 ZNF219 CDKL3 NFKBIA PPP1R13L POLR1G ATG101 UBE2B PRKCI CCL3L3 CCL3L1 CCL3 NBEAL2 YY1AP1 DAP3 USP3 TYROBP FAM53C CDC25C PAXIP1
ANKRD13D RNF149 MTCH1 ASH1L MEF2C IQCH GALNT10 AAGAB PPP6R1 HYAL2 NUDT7 PSIP1 MICAL1 GPR108 POLG NOCT LST1 AKT2 SMARCD2 EIF3B ATF7-NPFF ATF7 LMNA SSBP2 PRR19
PAFAH1B3 PMVK CDCA7L DOHH NDUFB1 CPSF2 GNAS POR PPP5D1P CALM3 NFX1 ABI2 MYL12B TOP2B MFSD2A BZW2 ANKMY2 TST MPST S100A2 PFDN4 HDAC2 TSPAN4 SLC35E2A POLR2L
LILRA2 C21orf91 PIK3R3 BZW1 F2RL3 CDON STK35 FOS FAM227B DTWD1 UQCRH LRRC41 UTP18 MBTD1 RAPGEF6 GPR132 P2RX1 INPPL1 S100A9 HHIPL1 CCDC85C ZNF296 GEMIN7 TAF15 CENPN
CFAP221 MTRNR2L8 ZNF335 GBE1 SELENOW SS18L1 PSMA7 ARHGAP4 RPN2 MROH8 ZFAND3 MIA2 ODAD1 ARHGEF18 EIF4A1 OGA RAB11FIP1 PTDSS1 MTERF3 ULK4 KRI1 ZCCHC3 UBE2I TMEM260 FBXO33
AMPD2 MYL12A MYO9B HAUS8 TCF3 NR3C1 NIBAN3 SLC35B1 CALR UFSP2 ARID5A SLBP FLCN TADA3 ARPC4-TTLL3 ARPC4 FUS MAP1LC3B2 TXNIP UFD1 LRPPRC CDC45 CD164 SOD2 TKTL1
TEX28 RHBDD3 HSPA9 EWSR1 PPCDC DZIP3 CIP2A POLR1B ZFAND6 TCF12 PHRF1 HIPK1 TARDBP TIGD5 JMJD1C EEF1D UBC TBC1D14 SNAP29 PI4KA CECR2 CLTC PRPF40A ARL6IP6 APBB1IP
CFAP77 MAPKAPK5 GMFG NOL8 CENPP IQGAP2 PARK7 H4C15 H4C14 SPATA17 GPATCH2 PYGO2 LOC101928120 UPF2 ATP6V0C SMC3 EIF5 PPIB PHF19 TBL1XR1 MAD1L1 FRAT1 GNB2 MEMO1 ZNF341
VTI1B MYO1G DGAT2 FOXK2 LMNB1 DHRS9 MAT2A DISP3 PPM1L ATXN2 LIMD2 PIM3 KANSL3 IFT52 EED UROS BCCIP CAPRIN1 PRDM10 BRWD1 MYBPH CNOT6 ALOX5AP GABPB1 SLC17A5
REEP3 PRDX2 FBXL14 CEBPA HMGB1 TPM3 LSG1 ANKRD13A COXFA4 ATP8A1 FRAT2 ARID3A BRPF1 DNAAF3 ATXN7 RITA1 LANCL2 DDX54 MPG NUP85 UCHL3 COMMD6 AFF1 SDE2 FAM227A
CBY1 KCNAB2 RALY PHIP NFKBID JUND RAC2 TIMM9 KIAA0586 CCNI HNRNPA2B1 CBX3 LSM14B C16orf54 PNN POGZ H6PD MFAP4 PKNOX1 AP4E1 USP15 EP300 NFYC MEF2A HSPE1-MOB4
HSPE1 HSPD1 TCP11L2 LAIR1 DDIT4 CALM2 DOCK8 TRAPPC3 MAP7D1 GBA1 ARHGAP45 CAP1 CLIC1 DUT COPS7B PSMD6 OTUD7B CIC MATCAP2 CTTN RNFT1 WASL SKI PDXDC1 PLXNA3
GLUL RCOR3 C19orf48P TACC1 ZFP14 HMGA1 ZMYND11 BHLHE40 NOTCH2NLA PKN1 UPF3A RPL19 PPP3CA FKBP3 USP32 PIP4K2B VDAC2 CDIPT TGIF2-RAB5IF TGIF2 NLRP3 MOCS3 DPM1 GET4 LRP6
MRPS11 MRPL46 MBNL1 ANKRD40 RASGRP4 PLEKHG2 UIMC1 SRSF2 ANLN BRAT1 VEZF1 SH2B2 KMT2D PGK1 ASB1 HDAC1 MAZ MFSD11 HES1 SREK1IP1 EPHB2 CWC27 NDST2 MGRN1 STAT1
DCLRE1B CD53 AP4B1 ELF2 ATAD2 NOTCH2NLC THAP1 SETD5 EEIG2 CUL2 ABHD17C DOT1L DLX4 SIRT4 PARVG ZC3H6 KAT7 AKIRIN1 TLR9 RCOR1 PRC1 LMO2 MACROH2A1 FAM110A ZMPSTE24
ASPSCR1 ARID2 DPP9 DACT3 SIRT1 FCHSD2 RBSN MIDEAS CYP4V2 CCL5 CCNG2 TACO1 SYVN1 CD1A CNPY3 MTRNR2L2 LFNG DPP8 PEAK3 FOXP1 NINJ2 PRKDC MCM4 ADAR GABPB2
DHX40 FBXO11 BPI AGT ANKRD17 RASGRP2 IRF2BP2 EIF4A2 COX20 NFIC MPO H4C12 BCAS3 TBC1D22A MSL2 MAPK1IP1L NAPA DMWD SMG6 RFX8 NUCKS1 MAGOHB HCST DRAP1 C11orf68
NCOA2 FIGNL2 MYADM ANKRD12 KDM3A SS18 MRPS5 EFTUD2 DNAAF19 REXO1 PTCH1 PIK3AP1 SRI SIKE1 ATXN1L TPBG WHAMM THOC7 RB1 PCBP1 GTF2A1 CHSY1 SUPV3L1 VAMP4 SPRY2
SLC22A4 TRIM33 XPO6 PABPC4 MRPS23 KAT6A HELZ2 PER2 CSK SOX12 SRPK2 PDAP1 BUD31 ATG16L2 LAMP1 BRD10 GOSR2 SSNA1 SREBF2 ANAPC2 TRAF3IP3 SYNCRIP NAA38 ZBED4 MAFG
CCDC59 SLC16A6 KMT5B ARSG CEACAM21 CD63 SMARCE1 PSMG2 CEP76 GET3 RAD52 STK24 POU2F2 CEP63 ANAPC13 PLAUR KAZALD1 C3orf86P OAZ3 MRPL9 CSTB WASF2 CCDC88A ASGR2 ERF
ATXN7L2 TRIB1 PLEC SEC61B RAB28 ALG2 RPS6KA1 FRMD6 SP3 CCM2 RASSF5 SLC33A1 PDSS1 CHD1L THAP4 ATG4B WASF1 ZNF609 SET DUS4L-BCAP29 DUS4L COG5 GNAI2 RPS29 LRR1
HNRNPU S1PR2 CFLAR CTNNB1 WWOX CAPN1 APPBP2 SLC2A5 LNPEP KMT2A CEBPG KEAP1 MS4A7 LAT2 YARS1 S100PBP RBM42 DUSP6 WRAP53 TP53 DYRK1A PRDM15 ZNF592 ACSL3 DNMT1
PTMA LAT RNF220 MZF1 PLD3 LENG8 CAMK1D ST3GAL3 RNPS1 RAB43 LRRK1 SLC38A1 NBN RNF103-CHMP3 RMND5A BCL6 SRSF10 SCAMP4 ADAT3 AP1G1 ZYX TSR3 GNPTG TMEM248 SREBF1
SMG8 RAB37 TJP2 RBBP5 PSMD1 MLST8 MAD2L1BP SRXN1 PTCD3 POLR1A RAP1GAP2 KIAA0232 KANSL1 ZFP69 SRSF11 SRSF6 SIAH2 RNASEH1 MS4A6A TRIM37 RXRA PLXNB2 PIAS2 KATNAL2 SPATA9
RHOBTB3 CNOT10 AGXT POMZP3 ABCB4 ST6GALNAC6 SLC2A1 EEF1A1 RGL2 URGCP HYLS1 ST7L PBX3 CAPZA1 TPRA1 E2F6 SFSWAP NFE2L2 FFAR2 SLC12A4 FLOT1 ZNF217 VARS1 MSANTD2 SUPT7L
SLC4A1AP PSMA1 ALDH4A1 CHD3 C11orf24 PDIK1L EIF4ENIF1 DISC1 NADK LRFN4 ZNF367 SLC24A1 INTS14 SCMH1 INAFM2 ACTR3 C15orf61 DPY19L4 ZBTB45 SCAMP1 IGF2BP3 ZNF76 MARCHF7 PHF1 H2BC18
UQCRC2 PLEKHM3 CDCA7 SCNM1 LYSMD1 HEXIM1 TEX14 RAD51C PARP8 SLTM IL1RN ELK4 CYP1B1 PTPN9 ARHGAP9 ERLIN2 STAM2 RNASEH2B PRKAB2 DNAJB2 CMSS1 MRPS31 CSRNP1 DIS3L CCDC171
ZNF524 HNRNPD FIZ1 LRP12 CYBA CHAMP1 LMAN2 SMN2 SMN1 SPG21 GARS1 CYP51A1 BAZ1B ZNF627 CAPS2 SYCP1 ID3 TM9SF1 SASH1 OXR1 INTS12 GSTCD MAGEF1 RALGDS CALM1
ACBD6 SNX27 POLR2J3 PARVB PCNX4 TSPAN32 C11orf21 TAPT1 ZNF280D MRPL44 SIK2 INKA2 DDX20 CAMP BIN2 IL4I1 SEPTIN9 TAF9 RAD17 PTP4A2 AK6 TSN MTBP MRPL38 MRPL13
MCMBP ANPEP MTX2 PURB PTOV1 SMAD2 CCNL1 RUVBL1 NR6A1 NUDCD3 LARP1 NOL11 IFRD1 GTPBP2 APTX ACACA WDR82 MAD2L2 GTF2IRD2B CDC40 TM6SF1 SSU72 ALDOA PRKAR1A DICER1
MGAT4A CSGALNACT2 MRTO4 EMC1 SMAP2 AP3S2 ERBIN DGKH CTCF ATF1 KMT2C ASAH1 ZNF652 TSC1 RPS26 IGFBP7 GFI1B TRMT2A RANBP1 PRDX1 GNA13 FAM8A1 PDE8A EVL STK32C
NOTCH2NLB RMND5B RASSF2 NOTCH2 MOB4 GPSM3 USP12 SLC1A5 NAB2 MDM4 COMMD1 BRD2 AHCTF1 ZFP69B TPT1 UBA2 RPS19 RBL1 MCM7 AP4M1 ECPAS ADGRL1 LAMTOR5 IFNGR2 CUL1
DYNLT2 ERMARD CLDN12 EVI2B SETD1A RXFP1 LUC7L2 CGGBP1 ZBTB37 PPP1R37 NEDD1 FAM228B PRKAG2 MTMR14 GNAI3 FAF1 BAG6 ADAP1 THUMPD3 KDSR CCT4 UBE2Q2 HEATR5A CPM CENPE
SIGMAR1 RHBDD2 METTL21A GIPC1 CAPNS1 ANP32B ZAR1L NVL LRRC27 HAGH GRB2 FAHD1 BRCA2 PKM SMARCA2 PREX1 TGIF1 PACS2 DDX5 BRF1 RGS14 DIDO1 URB2 TAF5L RFESD
PSMD12 EEFSEC MCL1 KLF13 BLOC1S6 ZNF787 USP1 SLC38A2 MED30 IRS2 GNB4 TOR1AIP1 TBK1 SMC4 ACTB EPC1 UBB GAS6 IRF2 TOB2 SMAD3 SLC3A2 EXOC2 COQ7 E2F3
SH2D3C NEURL2 FCER1G CTSA TFPT RHEB RASSF1 PRPF31 LYRM4 FARS2 TRERF1 ZNF658 ICE1 LYL1 JAZF1 FNTA ZDHHC2 NLRP12 ZNF398 UBQLN1 MRPS7 GPR150 GGA3 CSTA AZIN1
APH1A GFI1 CDV3 ZWILCH TANK RPL4 FLT3 CCT5 ATP2A3 TMEM168 PPP4R3A KDM1A IST1 FOXJ3 CTSZ ITPRIP DDX59 H3C13 AMZ2 PPIA CCDC9 TMBIM4 GAN VPS28 VIPR2
NDUFB3 HYCC2 CCNY WASHC2C TRPM7 PPP1R35 PNRC1 UCN2 CCDC97 TAF3 NCOA7 ASPNAT DMXL1 SLC35F5 MKLN1 UBE2R2 KLHL21 PLIN2 L3HYPDH JKAMP ITGB3BP ITGB1BP1 EFCAB7 CPSF3 INO80
CIZ1 ATPSCKMT REPIN1 RBM33 HENMT1 WDFY1 NME1-NME2 NME1 LSM5 DYNLT4 BTBD19 VCPKMT TES ITGB1 AP5S1 PRMT1 KBTBD2 DPY19L3 CREM DR1 U2SURP OSBPL8 HDAC4 ZFP36L2 INTS10
PTP4A1 ZBTB44 WDR25 WARS1 IFT80 EXOSC5 BCKDHA ZDHHC5 TRAM2 NDUFA10 MAPKAPK3 INTS6 CISH TLR6 STAG1 SNAPC3 HNRNPA0 ZNF428 VIM UBQLN4 RNF114 LAMTOR2 IMP3 PRELID3A WNT2B
